# toxin catabolic process

Organism: Gallus gallus
Source: Gene Ontology annotations
Aspect: biological process
Evidence codes: IBA biological aspect of ancestor

The chemical reactions and pathways resulting in the breakdown of toxin, a poisonous compound (typically a protein) that is produced by cells or organisms and that can cause disease when introduced into the body or tissues of an organism.

Genes annotated directly (1):
- AKR7A2 (aldo-keto reductase family 7, member A2 (aflatoxin aldehyde reductase)): involved in, IBA

Identifier: GO:0009407
Synonyms: toxin breakdown; toxin catabolism; toxin degradation
Parent terms: is a catabolic process; is a toxin metabolic process; is a detoxification
